Organism: Homo sapiens
Source: miEAA, miRPathDB Reactome mature

microRNAs (30):
- hsa-miR-586
- hsa-miR-4729
- hsa-miR-7976
- hsa-miR-583
- hsa-miR-126-3p
- hsa-miR-625-3p
- hsa-miR-1-3p
- hsa-miR-451a
- hsa-miR-382-3p
- hsa-miR-4720-3p
- hsa-miR-3668
- hsa-miR-148a-3p
- hsa-miR-651-3p
- hsa-miR-30a-3p
- hsa-miR-5696
- hsa-miR-877-3p
- hsa-miR-125b-5p
- hsa-miR-381-5p
- hsa-miR-4804-3p
- hsa-miR-494-3p
- hsa-miR-184
- hsa-miR-186-5p
- hsa-miR-6778-5p
- hsa-miR-1276
- hsa-miR-22-3p
- hsa-miR-30e-3p
- hsa-miR-4540
- hsa-miR-597-3p
- hsa-miR-152-3p
- hsa-miR-31-5p

microRNA set: Translocation of SLC2A4 (GLUT4) to the plasma membrane
